GO term: uracil catabolic process
Species: Arabidopsis thaliana
Database: Gene Ontology annotations
Description: The chemical reactions and pathways resulting in the breakdown of uracil, 2,4-dioxopyrimidine, one of the pyrimidine bases occurring in RNA, but not in DNA.
Identifier: GO:0006212
Synonyms: uracil breakdown; uracil catabolism; uracil degradation
Parent terms: is a pyrimidine nucleobase catabolic process; is a uracil metabolic process
Aspect: biological process
Evidence codes: IBA biological aspect of ancestor; IMP mutant phenotype

Genes annotated directly (3):
- BETA-UP (beta-ureidopropionase): acts upstream of or within, IMP PMID:19413687
- PYD1 (pyrimidine 1): acts upstream of or within, IMP PMID:19413687 | involved in, IBA
- PYD2 (pyrimidine 2): acts upstream of or within, IMP PMID:19413687
